KPNSI9S
Homo sapiens, Harmonizome dataset CCLE Cell Line Gene Mutation Profiles

cell line derived from autonomic_ganglia (Cancer Cell Line Encyclopedia)

Set type: cell line
Association: gene-cell line associations by mutation of gene in cell line
Measurement: gene mutation by hybrid capture sequencing

Genes (83):
FGFR3 CIT CEP43 PGR FLT1 SIRT1 HSP90B1 TTN PDK4 SULF1 NCOA1 MECOM PDE4DIP ADGRG4 CTTN NPRL2 MYLK EGF SMO BCL7A RNASEL ILK ETV1 CREB3L2 NTRK1
GRIA3 HNF1A PAPPA MAF DAXX NCAM1 HIF1A ACVR2B KLK7 STK31 CHD1 RBPJ PAX3 HAPLN1 FOXP1 CHL1 PIK3C2A PRKDC AAK1 FLI1 FN1 RASA1 KRAS ITPR2 NEK3
DGKB MYO3B ADAM28 MAML3 DACH1 MYO18B MAMDC4 TLK1 DYRK1A AKAP12 CNTN6 BTG1 CFI ABCC4 RECQL4 NR1H2 TRPS1 MAP3K14 TMEM123 SPEG PIK3C2G LMNA ALPK2 GUCY2C SEPTIN9
ALS2 RPS6KA5 MAP3K1 AURKC KAT6B MTMR11 OBSCN P2RX7
